Organism: Mus musculus
Source: Gene Ontology annotations
Aspect: biological process
Further genes annotated only to more specific terms: 330
Evidence codes: IMP mutant phenotype; ISO sequence orthology

Genes annotated directly (2):
- Id1 (inhibitor of DNA binding 1, HLH protein): involved in, ISO
- Adam10 (a disintegrin and metallopeptidase domain 10): involved in, IMP PMID:29397483; IMP PMID:30446855

GO term: regulation of vasculature development
Any process that modulates the frequency, rate or extent of vasculature development.
Identifier: GO:1901342
Parent terms: is a regulation of multicellular organismal development
Regulates: regulates vasculature development
Child terms with annotated genes: regulation of angiogenesis (325); negative regulation of vasculature development (121); positive regulation of vasculature development (195)
